GO term: desensitization of G protein-coupled receptor signaling pathway
Species: Dictyostelium discoideum
Database: Gene Ontology annotations
Description: The process that stops, prevents, or reduces the frequency, rate or extent of G protein-coupled receptor signaling pathway after prolonged stimulation with an agonist of the pathway.
Identifier: GO:0002029
Synonyms: desensitisation of G-protein coupled receptor protein signalling pathway; desensitization of G-protein coupled receptor protein signaling pathway
Parent terms: is a negative adaptation of signaling pathway; is a negative regulation of G protein-coupled receptor signaling pathway
Child terms with annotated genes: G protein-coupled receptor internalization (2)
Aspect: biological process
Evidence codes: IMP mutant phenotype

Genes annotated directly (2):
- carA-1 (G-protein-coupled receptor): involved in, IMP PMID:15574880
- carA-2 (G-protein-coupled receptor): involved in, IMP PMID:15574880

Further genes annotated to more specific terms (2):
adcC adcB
